Organism: Drosophila melanogaster
Source: FlyEnrichr library GO Biological Process 2018
Set type: genes annotated to a Gene Ontology biological process

Genes (26):
- atms (antimeros)
- CG10366 (uncharacterized protein)
- CG12219 (uncharacterized protein)
- CG12674 (uncharacterized protein)
- CG15073 (uncharacterized protein)
- CG1603 (uncharacterized protein)
- CG30020 (uncharacterized protein)
- CG31917 (uncharacterized protein)
- CG4282 (uncharacterized protein)
- CG4707 (uncharacterized protein)
- CG6254 (uncharacterized protein)
- CG7368 (uncharacterized protein)
- CG8388 (uncharacterized protein)
- CG9932 (uncharacterized protein)
- E(var)3-9 (Enhancer of variegation 3-9)
- Gug (Grunge)
- HDAC1 (Histone deacetylase 1)
- kmg (kumgang)
- LKRSDH (Lysine ketoglutarate reductase/saccharopine dehydrogenase)
- Parg (Poly(ADP-ribose) glycohydrolase)
- pzg (putzig)
- rgr (regular)
- Sirt1 (Sirtuin 1)
- sov (small ovary)
- Su(var)205 (Suppressor of variegation 205)
- upSET (upSET)

Gene set: regulation of histone modification (GO:0031056)
